# CDK9 (cyclin dependent kinase 9)

Organism: Homo sapiens
Source: TransmiR v3, ChIP-seq

Level 1: binding at a predicted promoter (317):
hsa-mir-5571, hsa-mir-139, hsa-mir-4304, hsa-mir-4772, hsa-mir-5002, hsa-mir-5787, hsa-mir-3150b, hsa-mir-6511a-2, hsa-mir-212, hsa-mir-4425, hsa-mir-4298, hsa-mir-5692c-2, hsa-mir-4698, hsa-mir-3178, hsa-mir-204, hsa-mir-3202-2, hsa-mir-4526, hsa-mir-8089, hsa-mir-8069-2, hsa-mir-3529, hsa-mir-3199-1, hsa-mir-10393, hsa-mir-6859-2, hsa-mir-3663, hsa-mir-10399,
hsa-mir-12119, hsa-mir-606, hsa-mir-3119-2, hsa-mir-3928, hsa-mir-4731, hsa-mir-4442, hsa-mir-12135, hsa-mir-6796, hsa-mir-7152, hsa-mir-4464, hsa-mir-4659b, hsa-mir-3124, hsa-mir-3908, hsa-mir-3197, hsa-mir-6529, hsa-mir-5704, hsa-mir-6757, hsa-mir-5087, hsa-mir-4726, hsa-mir-10396b, hsa-mir-617, hsa-mir-3921, hsa-mir-548z, hsa-mir-3934, hsa-mir-1302-2,
hsa-mir-9-1, hsa-mir-1205, hsa-mir-6127, hsa-mir-3190, hsa-mir-4530, hsa-mir-190a, hsa-mir-4508, hsa-mir-1538, hsa-mir-4648, hsa-mir-3919, hsa-mir-4669, hsa-mir-4538, hsa-mir-9898, hsa-mir-670, hsa-mir-3180-1, hsa-mir-5004, hsa-mir-10526, hsa-mir-1282, hsa-mir-570, hsa-mir-3681, hsa-mir-149, hsa-mir-330, hsa-mir-3143, hsa-mir-4486, hsa-mir-3184,
hsa-mir-6871, hsa-mir-574, hsa-mir-4716, hsa-mir-129-2, hsa-mir-4513, hsa-mir-296, hsa-mir-1972-1, hsa-mir-548ak, hsa-mir-4645, hsa-mir-29c, hsa-mir-9-3, hsa-mir-3913-2, hsa-mir-6089-1, hsa-mir-5696, hsa-mir-128-2, hsa-mir-548aq, hsa-mir-3913-1, hsa-mir-1179, hsa-mir-582, hsa-mir-3907, hsa-mir-4746, hsa-mir-1206, hsa-mir-6724-3, hsa-mir-4477a, hsa-mir-7155,
hsa-mir-663a, hsa-mir-132, hsa-mir-4794, hsa-mir-126, hsa-mir-12128, hsa-mir-5703, hsa-mir-618, hsa-mir-9-2, hsa-mir-938, hsa-mir-4256, hsa-mir-7845, hsa-mir-651, hsa-mir-9903, hsa-mir-6745, hsa-mir-1285-2, hsa-mir-4736, hsa-mir-29b-2, hsa-mir-3678, hsa-mir-3180-3, hsa-mir-3145, hsa-mir-10527, hsa-mir-661, hsa-mir-375, hsa-mir-8076, hsa-mir-1231,
hsa-mir-6736, hsa-mir-4429, hsa-mir-4674, hsa-mir-3187, hsa-mir-298, hsa-mir-3074, hsa-mir-6754, hsa-mir-1184-1, hsa-mir-3925, hsa-mir-5186, hsa-mir-9899, hsa-mir-10522, hsa-mir-6071, hsa-mir-1302-10, hsa-mir-4539, hsa-mir-3183, hsa-mir-3975, hsa-mir-7114, hsa-mir-10401, hsa-mir-548j, hsa-mir-3198-1, hsa-mir-339, hsa-mir-5708, hsa-mir-3648-2, hsa-mir-12126,
hsa-mir-12133, hsa-mir-6724-2, hsa-mir-9986, hsa-mir-3188, hsa-mir-4678, hsa-mir-6077, hsa-mir-8065, hsa-mir-1260b, hsa-mir-10523, hsa-mir-3648-1, hsa-mir-8069-1, hsa-mir-5684, hsa-mir-4489, hsa-mir-7112, hsa-mir-486-1, hsa-mir-12115, hsa-mir-548f-3, hsa-mir-221, hsa-mir-6756, hsa-mir-548n, hsa-mir-604, hsa-mir-4793, hsa-mir-9718, hsa-mir-4757, hsa-mir-6724-4,
hsa-mir-4497, hsa-mir-4537, hsa-mir-3180-4, hsa-mir-6499, hsa-mir-4439, hsa-mir-3180-5, hsa-mir-1207, hsa-mir-10a, hsa-mir-9851, hsa-mir-181d, hsa-mir-10395, hsa-mir-3650, hsa-mir-335, hsa-mir-3973, hsa-mir-615, hsa-mir-548f-2, hsa-let-7a-2, hsa-mir-3174, hsa-mir-4714, hsa-mir-4514, hsa-mir-10400, hsa-mir-12132, hsa-mir-7850, hsa-mir-4692, hsa-mir-1302-5,
hsa-mir-10396a, hsa-mir-1225, hsa-mir-12130, hsa-mir-4520-2, hsa-mir-1302-3, hsa-mir-181c, hsa-mir-6129, hsa-mir-10392, hsa-mir-5003, hsa-mir-548h-2, hsa-mir-34a, hsa-mir-1234, hsa-mir-6731, hsa-mir-568, hsa-mir-5188, hsa-mir-4767, hsa-mir-7159, hsa-mir-4507, hsa-mir-3161, hsa-mir-6813, hsa-mir-12118, hsa-mir-4521, hsa-mir-6083, hsa-mir-550b-1, hsa-mir-1184-2,
hsa-mir-596, hsa-mir-3661, hsa-mir-548a-2, hsa-mir-7-2, hsa-mir-634, hsa-mir-3194, hsa-mir-6073, hsa-mir-6772, hsa-mir-5693, hsa-mir-3960, hsa-mir-7855, hsa-mir-2861, hsa-mir-3675, hsa-mir-3159, hsa-mir-4437, hsa-mir-6809, hsa-mir-6724-1, hsa-mir-12114, hsa-mir-944, hsa-mir-4712, hsa-mir-6863, hsa-mir-138-1, hsa-mir-26a-1, hsa-mir-10394, hsa-mir-1470,
hsa-mir-3186, hsa-mir-8085, hsa-mir-4501, hsa-mir-6505, hsa-mir-4802, hsa-mir-3927, hsa-mir-5093, hsa-mir-4660, hsa-mir-125b-1, hsa-mir-4754, hsa-mir-5680, hsa-mir-1843, hsa-mir-3166, hsa-mir-4492, hsa-mir-6763, hsa-mir-219a-1, hsa-mir-6773, hsa-mir-4444-2, hsa-mir-6716, hsa-mir-3202-1, hsa-mir-10397, hsa-mir-6770-2, hsa-mir-1972-2, hsa-mir-4737, hsa-mir-6829,
hsa-mir-8078, hsa-mir-1976, hsa-mir-5190, hsa-mir-6131, hsa-mir-100, hsa-mir-4697, hsa-mir-4265, hsa-mir-1244-2, hsa-mir-5699, hsa-mir-4734, hsa-mir-2115, hsa-mir-12136, hsa-mir-10398, hsa-mir-7844, hsa-mir-6090, hsa-mir-4496, hsa-mir-6860, hsa-mir-12121, hsa-mir-4667, hsa-mir-12127, hsa-mir-1302-9, hsa-mir-563, hsa-mir-4488, hsa-mir-12124, hsa-mir-6815,
hsa-mir-5572, hsa-mir-146b, hsa-mir-197, hsa-mir-222, hsa-mir-1301, hsa-mir-4683, hsa-mir-12122, hsa-mir-4322, hsa-mir-6084, hsa-mir-4522, hsa-mir-3180-2, hsa-mir-639, hsa-mir-203b, hsa-mir-4710, hsa-mir-3649, hsa-mir-3686, hsa-mir-5191

Level 2: binding at a promoter supported by high-throughput data (803):
hsa-mir-5706, hsa-mir-6866, hsa-mir-361, hsa-mir-6843, hsa-mir-1915, hsa-mir-30c-2, hsa-mir-4784, hsa-mir-4668, hsa-mir-6883, hsa-mir-18a, hsa-mir-5687, hsa-mir-6729, hsa-mir-1913, hsa-mir-6814, hsa-mir-760, hsa-mir-6738, hsa-mir-4796, hsa-mir-4676, hsa-mir-619, hsa-mir-4308, hsa-mir-7157, hsa-mir-6765, hsa-let-7b, hsa-mir-106b, hsa-mir-4424,
hsa-mir-5688, hsa-mir-6839, hsa-mir-5006, hsa-mir-4523, hsa-mir-3128, hsa-mir-5585, hsa-mir-4310, hsa-mir-4498, hsa-mir-5582, hsa-mir-4665, hsa-mir-7111, hsa-mir-4999, hsa-let-7g, hsa-mir-6776, hsa-mir-1229, hsa-mir-1268b, hsa-mir-6512, hsa-mir-378a, hsa-let-7i, hsa-mir-6822, hsa-mir-7974, hsa-mir-3153, hsa-mir-588, hsa-mir-6787, hsa-mir-6800,
hsa-mir-3680-2, hsa-mir-4444-1, hsa-mir-3677, hsa-mir-4664, hsa-let-7a-1, hsa-mir-7847, hsa-mir-6509, hsa-mir-6513, hsa-mir-301b, hsa-mir-4452, hsa-mir-6774, hsa-mir-16-2, hsa-mir-7976, hsa-mir-5187, hsa-mir-6890, hsa-mir-598, hsa-mir-4512, hsa-mir-7851, hsa-mir-378d-2, hsa-mir-8064, hsa-mir-548h-3, hsa-mir-8066, hsa-mir-1276, hsa-mir-5009, hsa-mir-3657,
hsa-mir-548ar, hsa-mir-6508, hsa-mir-6770-3, hsa-mir-4642, hsa-mir-1292, hsa-mir-6732, hsa-mir-3614, hsa-mir-4320, hsa-mir-4517, hsa-mir-6746, hsa-mir-210, hsa-mir-4723, hsa-mir-876, hsa-mir-933, hsa-mir-548a-3, hsa-mir-3179-1, hsa-mir-635, hsa-mir-1304, hsa-mir-542, hsa-mir-4312, hsa-mir-4761, hsa-mir-585, hsa-mir-4706, hsa-mir-5682, hsa-mir-4295,
hsa-mir-2052, hsa-mir-3146, hsa-mir-4779, hsa-mir-630, hsa-mir-4458, hsa-mir-4441, hsa-mir-548l, hsa-mir-3133, hsa-mir-569, hsa-mir-4728, hsa-mir-4785, hsa-mir-4715, hsa-mir-4690, hsa-mir-6854, hsa-mir-877, hsa-mir-6785, hsa-mir-148a, hsa-mir-4646, hsa-mir-191, hsa-mir-1273c, hsa-mir-607, hsa-mir-6806, hsa-mir-3189, hsa-mir-7843, hsa-mir-4453,
hsa-mir-6832, hsa-mir-320b-2, hsa-mir-6828, hsa-mir-3917, hsa-mir-4520-1, hsa-mir-6780a, hsa-mir-424, hsa-mir-6859-1, hsa-mir-603, hsa-mir-1200, hsa-mir-4515, hsa-mir-548p, hsa-mir-624, hsa-mir-22, hsa-mir-345, hsa-mir-6831, hsa-mir-27a, hsa-mir-4774, hsa-mir-186, hsa-mir-671, hsa-mir-3140, hsa-mir-8055, hsa-mir-4534, hsa-mir-99b, hsa-mir-939,
hsa-mir-3138, hsa-mir-8057, hsa-mir-4688, hsa-mir-6820, hsa-mir-940, hsa-mir-6079, hsa-mir-4421, hsa-mir-6124, hsa-mir-21, hsa-mir-501, hsa-mir-3916, hsa-mir-1539, hsa-mir-491, hsa-mir-4730, hsa-mir-6764, hsa-mir-548s, hsa-mir-597, hsa-mir-4666a, hsa-mir-6837, hsa-mir-3192, hsa-mir-6759, hsa-mir-4448, hsa-mir-548bb, hsa-mir-6741, hsa-mir-3671,
hsa-mir-4803, hsa-mir-3127, hsa-mir-146a, hsa-mir-937, hsa-mir-6846, hsa-mir-4742, hsa-mir-4639, hsa-mir-378j, hsa-mir-6812, hsa-mir-6851, hsa-mir-30e, hsa-mir-548b, hsa-mir-6869, hsa-mir-4500, hsa-mir-6750, hsa-mir-1307, hsa-mir-6755, hsa-mir-4677, hsa-mir-4753, hsa-mir-7108, hsa-mir-6805, hsa-mir-16-1, hsa-mir-4795, hsa-mir-1249, hsa-mir-5690,
hsa-mir-130a, hsa-mir-6081, hsa-mir-6798, hsa-mir-6842, hsa-mir-609, hsa-mir-8073, hsa-mir-6877, hsa-mir-660, hsa-mir-151a, hsa-mir-4519, hsa-mir-6514, hsa-mir-33b, hsa-mir-744, hsa-mir-1277, hsa-mir-4729, hsa-mir-571, hsa-mir-4647, hsa-mir-6799, hsa-mir-454, hsa-mir-6892, hsa-mir-941-2, hsa-mir-616, hsa-mir-5092, hsa-mir-4467, hsa-mir-19a,
hsa-mir-198, hsa-mir-548o-2, hsa-mir-365b, hsa-mir-182, hsa-mir-6775, hsa-mir-611, hsa-mir-1908, hsa-mir-1293, hsa-mir-1266, hsa-mir-4749, hsa-mir-1289-1, hsa-mir-4685, hsa-mir-548v, hsa-mir-6740, hsa-mir-28, hsa-mir-1244-1, hsa-mir-6742, hsa-mir-4525, hsa-mir-3651, hsa-mir-6501, hsa-mir-6769a, hsa-mir-4644, hsa-mir-3941, hsa-mir-6739, hsa-mir-4323,
hsa-mir-6511b-2, hsa-mir-5095, hsa-mir-3605, hsa-mir-4434, hsa-mir-4469, hsa-mir-6893, hsa-mir-4762, hsa-mir-4720, hsa-mir-548ac, hsa-mir-548aa-2, hsa-mir-181a-2, hsa-mir-98, hsa-mir-4306, hsa-mir-4681, hsa-mir-3618, hsa-mir-6771, hsa-mir-6857, hsa-mir-30a, hsa-mir-6770-1, hsa-mir-30c-1, hsa-mir-6789, hsa-mir-5000, hsa-mir-6743, hsa-mir-4633, hsa-mir-4738,
hsa-mir-628, hsa-mir-6894, hsa-mir-1262, hsa-mir-623, hsa-mir-6502, hsa-mir-769, hsa-mir-6801, hsa-mir-3126, hsa-mir-7106, hsa-mir-6070, hsa-mir-1255a, hsa-mir-4292, hsa-mir-3155a, hsa-mir-3619, hsa-mir-6758, hsa-mir-4506, hsa-mir-155, hsa-mir-4499, hsa-mir-200c, hsa-mir-6878, hsa-mir-3666, hsa-mir-4451, hsa-mir-4782, hsa-mir-6855, hsa-mir-3938,
hsa-mir-6791, hsa-mir-3179-4, hsa-mir-6874, hsa-mir-142, hsa-mir-550a-2, hsa-mir-4765, hsa-mir-3690-1, hsa-mir-6824, hsa-mir-1285-1, hsa-mir-1287, hsa-mir-1537, hsa-mir-450a-2, hsa-mir-147b, hsa-mir-378e, hsa-mir-3173, hsa-mir-107, hsa-mir-548an, hsa-mir-6836, hsa-mir-6847, hsa-mir-1226, hsa-mir-7161, hsa-mir-4777, hsa-mir-6848, hsa-mir-6768, hsa-mir-7160,
hsa-mir-140, hsa-mir-3134, hsa-mir-658, hsa-mir-6840, hsa-mir-643, hsa-mir-2277, hsa-mir-6719, hsa-mir-1273d, hsa-mir-6882, hsa-mir-4786, hsa-mir-637, hsa-mir-581, hsa-mir-4673, hsa-mir-3200, hsa-mir-4281, hsa-mir-6511b-1, hsa-mir-6823, hsa-mir-2276, hsa-mir-5094, hsa-let-7f-2, hsa-mir-320e, hsa-mir-6752, hsa-mir-6132, hsa-mir-4474, hsa-mir-4797,
hsa-mir-580, hsa-let-7a-3, hsa-mir-4751, hsa-mir-484, hsa-mir-6888, hsa-mir-2278, hsa-mir-1914, hsa-mir-638, hsa-mir-4804, hsa-mir-3115, hsa-mir-1183, hsa-mir-6844, hsa-mir-200a, hsa-mir-24-2, hsa-mir-6737, hsa-mir-92a-1, hsa-mir-193b, hsa-mir-5581, hsa-mir-4285, hsa-mir-6810, hsa-mir-3137, hsa-mir-6779, hsa-mir-3691, hsa-mir-218-1, hsa-mir-4672,
hsa-mir-6838, hsa-mir-627, hsa-mir-6728, hsa-mir-203a, hsa-mir-551a, hsa-mir-601, hsa-mir-6865, hsa-mir-6761, hsa-mir-3176, hsa-mir-6807, hsa-mir-6125, hsa-mir-3658, hsa-mir-548as, hsa-mir-3939, hsa-mir-450b, hsa-mir-4771-2, hsa-mir-6867, hsa-mir-1909, hsa-mir-6873, hsa-mir-559, hsa-mir-3064, hsa-mir-6793, hsa-mir-6819, hsa-mir-6852, hsa-mir-4263,
hsa-mir-4257, hsa-mir-575, hsa-mir-3909, hsa-mir-605, hsa-mir-449a, hsa-mir-548k, hsa-mir-3662, hsa-mir-4315-2, hsa-mir-425, hsa-mir-92b, hsa-mir-181b-2, hsa-mir-101-2, hsa-mir-6784, hsa-mir-4709, hsa-mir-93, hsa-mir-593, hsa-mir-1290, hsa-mir-1271, hsa-mir-6767, hsa-mir-4518, hsa-mir-4457, hsa-mir-4727, hsa-mir-5088, hsa-mir-1254-1, hsa-mir-1227,
hsa-mir-4657, hsa-mir-4296, hsa-mir-5090, hsa-mir-4470, hsa-mir-5587, hsa-mir-183, hsa-mir-3139, hsa-mir-4655, hsa-mir-621, hsa-mir-6721, hsa-mir-505, hsa-mir-6885, hsa-mir-583, hsa-mir-4436b-1, hsa-mir-4503, hsa-mir-4658, hsa-mir-591, hsa-mir-3142, hsa-mir-548al, hsa-mir-6853, hsa-mir-4755, hsa-mir-6515, hsa-mir-2116, hsa-mir-620, hsa-mir-6500,
hsa-mir-3135a, hsa-mir-561, hsa-mir-1291, hsa-mir-6133, hsa-mir-6856, hsa-mir-4695, hsa-mir-301a, hsa-mir-4473, hsa-mir-4459, hsa-mir-6782, hsa-mir-4680, hsa-mir-3121, hsa-mir-1178, hsa-mir-3610, hsa-mir-941-5, hsa-mir-641, hsa-mir-6762, hsa-mir-4476, hsa-mir-4766, hsa-mir-3170, hsa-mir-6818, hsa-mir-1237, hsa-mir-4800, hsa-mir-7-1, hsa-mir-532,
hsa-mir-558, hsa-mir-4504, hsa-mir-6884, hsa-mir-30d, hsa-mir-644a, hsa-mir-6889, hsa-mir-15a, hsa-mir-502, hsa-mir-4420, hsa-mir-4663, hsa-mir-4700, hsa-mir-187, hsa-mir-5096, hsa-let-7f-1, hsa-mir-4659a, hsa-mir-3935, hsa-mir-765, hsa-mir-6783, hsa-mir-6733, hsa-mir-1255b-2, hsa-mir-101-1, hsa-mir-548at, hsa-mir-1224, hsa-mir-3177, hsa-mir-941-3,
hsa-mir-3130-2, hsa-mir-2467, hsa-mir-8072, hsa-mir-579, hsa-mir-1305, hsa-mir-3164, hsa-mir-148b, hsa-mir-4326, hsa-mir-3942, hsa-mir-6862-1, hsa-mir-4744, hsa-mir-6834, hsa-mir-6808, hsa-mir-544b, hsa-mir-3162, hsa-mir-3652, hsa-mir-1825, hsa-mir-32, hsa-mir-6895, hsa-mir-6727, hsa-mir-548au, hsa-mir-5194, hsa-mir-7848, hsa-mir-5047, hsa-mir-4687,
hsa-mir-1343, hsa-mir-19b-1, hsa-let-7e, hsa-mir-1181, hsa-mir-6861, hsa-mir-6862-2, hsa-mir-6859-3, hsa-mir-6516, hsa-mir-3160-1, hsa-mir-659, hsa-mir-15b, hsa-mir-6778, hsa-mir-5584, hsa-mir-5192, hsa-mir-4427, hsa-mir-3611, hsa-mir-550a-1, hsa-mir-1248, hsa-mir-555, hsa-mir-7109, hsa-mir-95, hsa-mir-141, hsa-mir-554, hsa-mir-3653, hsa-mir-664a,
hsa-mir-7704, hsa-mir-33a, hsa-mir-6797, hsa-mir-7113, hsa-mir-8075, hsa-mir-548am, hsa-mir-612, hsa-mir-200b, hsa-mir-608, hsa-mir-500b, hsa-mir-449c, hsa-mir-4775, hsa-mir-5695, hsa-mir-103a-1, hsa-mir-6511a-1, hsa-mir-3940, hsa-mir-2909, hsa-mir-188, hsa-mir-625, hsa-mir-1302-11, hsa-mir-4654, hsa-mir-548d-1, hsa-mir-6821, hsa-mir-6826, hsa-mir-1322,
hsa-mir-3656, hsa-mir-941-1, hsa-mir-4747, hsa-mir-6816, hsa-mir-1302-4, hsa-mir-6786, hsa-mir-1278, hsa-mir-4479, hsa-mir-3157, hsa-mir-4540, hsa-mir-3922, hsa-mir-326, hsa-mir-4724, hsa-mir-3198-2, hsa-mir-1296, hsa-mir-632, hsa-mir-1238, hsa-mir-449b, hsa-mir-340, hsa-mir-3163, hsa-mir-30b, hsa-mir-550a-3, hsa-mir-1233-1, hsa-mir-4799, hsa-mir-8077,
hsa-mir-6075, hsa-mir-6825, hsa-mir-3680-1, hsa-mir-4445, hsa-mir-3692, hsa-mir-4485, hsa-mir-7107, hsa-mir-3175, hsa-mir-6868, hsa-mir-2355, hsa-mir-429, hsa-mir-766, hsa-mir-6747, hsa-mir-503, hsa-mir-6802, hsa-mir-3116-1, hsa-mir-6748, hsa-mir-6879, hsa-mir-3613, hsa-mir-4438, hsa-mir-6735, hsa-mir-6781, hsa-mir-6850, hsa-mir-6872, hsa-mir-6833,
hsa-mir-324, hsa-mir-3609, hsa-mir-4763, hsa-mir-640, hsa-mir-553, hsa-mir-3136, hsa-mir-1233-2, hsa-mir-1204, hsa-mir-1284, hsa-mir-3659, hsa-mir-125a, hsa-mir-31, hsa-mir-1253, hsa-mir-8086, hsa-mir-6726, hsa-mir-6827, hsa-mir-2110, hsa-mir-450a-1, hsa-mir-6766, hsa-mir-5010, hsa-mir-922, hsa-mir-6830, hsa-mir-130b, hsa-mir-6734, hsa-mir-5697,
hsa-mir-4701, hsa-mir-873, hsa-mir-6876, hsa-mir-762, hsa-mir-6864, hsa-mir-761, hsa-mir-548t, hsa-mir-1288, hsa-mir-193a, hsa-mir-6870, hsa-mir-6849, hsa-mir-567, hsa-mir-1281, hsa-mir-23b, hsa-mir-629, hsa-mir-23a, hsa-mir-218-2, hsa-mir-942, hsa-mir-590, hsa-mir-7110, hsa-mir-5089, hsa-mir-7706, hsa-mir-6881, hsa-mir-4745, hsa-mir-3679,
hsa-mir-6749, hsa-mir-1236, hsa-mir-3936, hsa-mir-3621, hsa-mir-6780b, hsa-mir-1306, hsa-mir-4641, hsa-mir-20a, hsa-mir-548c, hsa-mir-362, hsa-mir-6835, hsa-mir-1228, hsa-mir-1258, hsa-mir-647, hsa-mir-4315-1, hsa-mir-1203, hsa-mir-423, hsa-mir-3688-2, hsa-mir-613, hsa-mir-96, hsa-mir-17, hsa-mir-4482, hsa-mir-548e, hsa-mir-6880, hsa-mir-3199-2,
hsa-mir-1273g, hsa-mir-3929, hsa-mir-3132, hsa-mir-4653, hsa-mir-4651, hsa-mir-365a, hsa-mir-1256, hsa-mir-648, hsa-mir-1273f, hsa-mir-4781, hsa-mir-4435-2, hsa-mir-6811, hsa-mir-6817, hsa-mir-342, hsa-mir-589, hsa-mir-636, hsa-mir-551b, hsa-mir-3920, hsa-mir-3944, hsa-mir-3654, hsa-mir-6875, hsa-mir-3655, hsa-mir-3150a, hsa-mir-7856, hsa-mir-548u,
hsa-mir-4691, hsa-mir-664b, hsa-mir-4733, hsa-mir-26b, hsa-mir-4748, hsa-mir-6730, hsa-mir-3912, hsa-mir-3171, hsa-mir-556, hsa-mir-5586, hsa-mir-26a-2, hsa-mir-548aw, hsa-mir-3165, hsa-mir-320a, hsa-mir-3122, hsa-mir-7150, hsa-mir-128-1, hsa-mir-103a-2, hsa-mir-378g, hsa-mir-4449, hsa-mir-4722, hsa-mir-6886, hsa-mir-4725, hsa-mir-921, hsa-mir-1303,
hsa-mir-7705, hsa-mir-7703, hsa-mir-185, hsa-mir-3125, hsa-mir-614, hsa-mir-941-4, hsa-mir-1180, hsa-mir-3607, hsa-mir-3158-1, hsa-mir-4707, hsa-mir-4721, hsa-mir-3615, hsa-mir-564, hsa-mir-3684, hsa-mir-576, hsa-mir-4440, hsa-mir-578, hsa-mir-4511, hsa-mir-6751, hsa-mir-500a, hsa-mir-5091, hsa-mir-577, hsa-mir-6804, hsa-mir-27b, hsa-mir-499a,
hsa-mir-25, hsa-mir-3620, hsa-mir-4638, hsa-mir-600, hsa-mir-5001, hsa-mir-3120, hsa-mir-4750, hsa-mir-1294, hsa-mir-4741, hsa-mir-223, hsa-mir-5588, hsa-mir-6790, hsa-mir-626, hsa-mir-4258, hsa-mir-3193, hsa-mir-943, hsa-mir-3667, hsa-mir-4743, hsa-mir-6803, hsa-mir-562, hsa-mir-3181, hsa-mir-24-1, hsa-mir-586, hsa-let-7d, hsa-mir-6506,
hsa-mir-6717, hsa-mir-4422, hsa-mir-6777
